Organism: Mus musculus (genes given as human orthologs)
Source: Harmonizome dataset MPO Gene-Phenotype Associations
Set type: phenotype
Association: gene-phenotype associations from phenotyping studies of knockout mice
Measurement: association by various assays depending on phenotype

Genes (61):
ACTB, ACVR2A, AKAP12, AMH, AMHR2, AR, CBX2, CD9, CDKN1C, CFTR, CHST8, COL1A1, CPAP, CSHL1, CYP11A1, CYP7B1, DHH, DNAJC6, EDA, FHL5, FKBP4, FSHR, GADD45G, GHR, GNRH1,
GNRHR, INHBA, KISS1, KISS1R, KIT, LHCGR, LHX3, LHX9, LPIN1, MAGEL2, MMP14, MTHFR, NCOA3, NHLH2, NOS3, NPR2, NR0B2, NR2F2, NR5A1, NUPR1, OTX1, PTS, RLN1, RPL29, RSPO1,
SLC14A1, SMPD3, SP4, SRY, STAR, TCF21, UBE2D2, UBE2Q1, VGF, WNT4, WT1

Gene set: abnormal secondary sex determination
gonadal development may or may not be normal, and the phenotype of the animal outside the gonad does not match chromosomal sex or is ambiguous (Mammalian Phenotype Ontology, MP_0002212)
Link: http://www.informatics.jax.org/searches/Phat.cgi?id=MP:0002212
